T cell activation
Danio rerio, ZFIN single-gene phenotypes, by affected structure or process

The change in morphology and behavior of a mature or immature T cell resulting from exposure to a mitogen, cytokine, chemokine, cellular ligand, or an antigen for which it is specific.

Identifier: GO:0042110
Synonyms: T lymphocyte activation; T-cell activation; T-lymphocyte activation
Parent terms: is a lymphocyte activation
Child terms with annotated genes: T cell differentiation (26); gamma-delta T cell activation (1); alpha-beta T cell activation (3)
Aspect: biological process

Genes whose perturbation gives this phenotype (1):
- prkdc (protein kinase, DNA-activated, catalytic subunit): (arrested) prkdc<yu27/yu27> (AB) ZDB-PUB-160828-5

Further genes annotated to more specific terms (25):
- agtpbp1 (ATP/GTP binding carboxypeptidase 1)
- bcl11ba (BCL11 transcription factor B a)
- chtf18 (CTF18, chromosome transmission fidelity factor 18 homolog (S. cerevisiae))
- dnmt1 (DNA methyltransferase 1)
- eps15l1b (epidermal growth factor receptor pathway substrate 15 like 1b)
- gemin5 (gem nuclear organelle associated protein 5)
- ikzf1 (IKAROS family zinc finger 1 (Ikaros))
- il7r (interleukin 7 receptor)
- jak1 (Janus kinase 1)
- jak3 (Janus kinase 3 (a protein tyrosine kinase, leukocyte))
- lsm8 (LSM8 homolog, U6 small nuclear RNA associated)
- med12 (mediator complex subunit 12)
- mir142a (microRNA 142a)
- rag2 (recombination activating gene 2)
- rpl22 (ribosomal protein L22)
- rpl22l1 (ribosomal protein L22-like 1)
- slc39a6 (solute carrier family 39 member 6)
- snapc3 (small nuclear RNA activating complex, polypeptide 3)
- socs1a (suppressor of cytokine signaling 1a)
- socs1b (suppressor of cytokine signaling 1b)
- socs3a (suppressor of cytokine signaling 3a)
- tnpo3 (transportin 3)
- top3a (DNA topoisomerase III alpha)
- upf1 (UPF1 RNA helicase and ATPase)
- zbtb17 (zinc finger and BTB domain containing 17)
